# transcription-coupled nucleotide-excision repair

Organism: Caenorhabditis elegans
Source: Gene Ontology annotations
Aspect: biological process
Evidence codes: IBA biological aspect of ancestor; IEA electronic annotation; IMP mutant phenotype

The nucleotide-excision repair process that carries out preferential repair of DNA lesions on the actively transcribed strand of the DNA duplex. In addition, the transcription-coupled nucleotide-excision repair pathway is required for the recognition and repair of a small subset of lesions that are not recognized by the global genome nucleotide excision repair pathway.

Genes annotated directly (5):
- csa-1 (WD_REPEATS_REGION domain-containing protein): involved in, IEA; IBA
- csb-1 (DNA repair and recombination protein RAD54-like): involved in, IMP PMID:27043179
- F53H4.6 (DNA repair and recombination protein RAD54-like): involved in, IBA
- rpb-9 (DNA-directed RNA polymerase II subunit rpb-9): involved in, IBA
- uvs-1 (UV-stimulated scaffold protein A homolog): involved in, IMP PMID:27043179; IBA

Identifier: GO:0006283
Synonyms: TC-NER; transcription-coupled NER; transcription-coupled repair
Parent terms: is a nucleotide-excision repair
